# HCC4006

Organism: Homo sapiens
Source: Harmonizome dataset CCLE Cell Line Gene Mutation Profiles
Set type: cell line
Association: gene-cell line associations by mutation of gene in cell line
Measurement: gene mutation by hybrid capture sequencing

Genes (58):
- ADAM17 (ADAM metallopeptidase domain 17)
- ADAM28 (ADAM metallopeptidase domain 28)
- ADGRG4 (adhesion G protein-coupled receptor G4)
- AKAP12 (A-kinase anchoring protein 12)
- AKAP9 (A-kinase anchoring protein 9)
- ALPK2 (alpha kinase 2)
- BCR (BCR activator of RhoGEF and GTPase)
- BTG1 (BTG anti-proliferation factor 1)
- CARS1 (cysteinyl-tRNA synthetase 1)
- CDK11B (cyclin dependent kinase 11B)
- CEP43 (centrosomal protein 43)
- CHD1 (chromodomain helicase DNA binding protein 1)
- CLK3 (CDC like kinase 3)
- CLTCL1 (clathrin heavy chain like 1)
- COL3A1 (collagen type III alpha 1 chain)
- CXCL12 (C-X-C motif chemokine ligand 12)
- DAB1 (DAB adaptor protein 1)
- EDN1 (endothelin 1)
- EGFR (epidermal growth factor receptor)
- EPHA6 (EPH receptor A6)
- FMN2 (formin 2)
- GPC3 (glypican 3)
- GRIA3 (glutamate ionotropic receptor AMPA type subunit 3)
- GUCY2C (guanylate cyclase 2C)
- GUCY2F (guanylate cyclase 2F, retinal)
- HSP90B1 (heat shock protein 90 beta family member 1)
- IL18BP (interleukin 18 binding protein)
- ILK (integrin linked kinase)
- ITGB4 (integrin subunit beta 4)
- ITPR2 (inositol 1,4,5-trisphosphate receptor type 2)
- JAK1 (Janus kinase 1)
- LRRC7 (leucine rich repeat containing 7)
- LRRK2 (leucine rich repeat kinase 2)
- MAML3 (mastermind like transcriptional coactivator 3)
- MAP2K1 (mitogen-activated protein kinase kinase 1)
- MAP3K1 (mitogen-activated protein kinase kinase kinase 1)
- MAP3K14 (mitogen-activated protein kinase kinase kinase 14)
- MECOM (MDS1 and EVI1 complex locus)
- MYH1 (myosin heavy chain 1)
- NCAM1 (neural cell adhesion molecule 1)
- NEK11 (NIMA related kinase 11)
- NEK3 (NIMA related kinase 3)
- NFIA (nuclear factor I A)
- NR1H2 (nuclear receptor subfamily 1 group H member 2)
- PDE4DIP (phosphodiesterase 4D interacting protein)
- PIK3C2B (phosphatidylinositol-4-phosphate 3-kinase catalytic subunit type 2 beta)
- PIK3C2G (phosphatidylinositol-4-phosphate 3-kinase catalytic subunit type 2 gamma)
- PRKDC (protein kinase, DNA-activated, catalytic subunit)
- RECQL4 (RecQ like helicase 4)
- SLC6A8 (solute carrier family 6 member 8)
- SPEG (striated muscle enriched protein kinase)
- STIL (STIL centriolar assembly protein)
- TEC (tec protein tyrosine kinase)
- TRIM33 (tripartite motif containing 33)
- TRPS1 (transcriptional repressor GATA binding 1)
- TTN (titin)
- VEGFC (vascular endothelial growth factor C)
- VHL (von Hippel-Lindau tumor suppressor)
